ZNF618 (zinc finger protein 618)
Homo sapiens, ChEA3 tissue library, lymphatic

Content: genes co-expressed with the factor in samples of this tissue

Co-expressed genes (300):
ALPK3 PTPRF CPNE2 HOXD1 S100A16 CDC42BPA PLOD1 BCAR1 EHD2 DAG1 RBFOX2 EPHB2 CTNND1 JUP KIF3C MFAP2 SHB PLS3 APP NID1 PTTG1IP MTUS1 LRRC8A GMPR FAM171A1
NHSL1 SPARC CLEC14A VAT1 THSD4 CRACD PXDN ARHGAP23 PARD3 NYAP1 ARHGEF17 AADACP1 MYOF PTPN14 WWC2 DDAH1 CKAP4 SH3GL1 PEAR1 NOMO1 GNA11 PARVA PTMS CYFIP1 PON2
CDH5 AFAP1 BOK TJP1 CD276 ASAP2 RAI14 HSPG2 HIP1 PRSS23 PODXL GPRC5B TEX2 SOX18 JCAD FRMD4A CALU COL4A2 FKBP9 WWTR1 ITGB5 DAB2 TEAD2 DMTN APLP2
ADAM15 TCF15 COL18A1 TPM4 BGN PDGFB NRARP DBN1 RBP1 CDC42BPB ADGRL4 WFS1 DOCK6 CACNG6 HOXD3 VN1R110P SH3BP4 SEC31A PCDH1 AGRN ADAMTSL1 DPYSL4 NR2F2 PRRG1 KIF17
ZFHX4 EXT1 VCL TRIP6 TRIM47 RBMS2 ARHGAP21 PVR FBXL7 ROBO4 KCTD15 SIRPA PCGF2 LRRC71 IGF2BP2 PLCB3 UACA TBX1 FGD1 CTTN FAM114A1 CD9 PLXNA2 CDK2AP1 EPHA2
DAGLA VAMP3 AHNAK2 NOVA2 NOMO3 SORBS2 ACTN4 FBLIM1 JAG1 KDELR1 SOX13 SH3RF3 CTBP2 EFNB1 KIF1C KIAA1671 IGSF23 RPS6KA2 ARHGEF28 SCN5A ANKS1A ARAP3 NYNRIN UNC5B TGFBR2
TULP3 CTDSPL NID2 FBXO17 ANKRD33 NFE2L1 GNG12 BMPR2 FZD8 MYO1D P3H4 HDLBP MIMS2 FGD5 COL4A1 ATP9A C8orf48 RTL8B TSPAN6 HOXB8 ENKUR AKAP12 EFNB3 PCDHGB7 DNAAF9
ATP2A2 MCFD2 SLC4A11 RIN2 VKORC1L1 MYCT1 EVC ATRN TGM2 CTNNA1 TSPAN9 PSMD4P1 GLCE ZNF503 SNX12 FAM171A2 LOX OSBP2 MARCKS ANO10 TM9SF4 ETV4 ITGA6 NR2F6 ME3
LDLRAD3 ATF6 ZNF185 ZNF467 ANXA2 ICMT NCKAP1 CDC42EP1 CLDN11 PTK2 SEPTIN5 MATN3 UNC13B PROSER2 SGIP1 ZFYVE9 LRP5 GIPC1 ARHGEF10 AJUBA CALR LTBR PDPN CRIM1 ANXA2P1
PPIC ITSN1 CAVIN1 ITGA11 NR2F1 PPP1R26 LRP6 NLN TTYH3 ALS2 OCRL TANC1 ITGB1 AGFG2 CCDC9B PKP4 F11R TACSTD2 PRXL2A SEPTIN10 MGLL TMEM63B ANO4 MEX3A DPY19L1
MYO10 ECSCR CAMSAP2 CDH13 KCTD8 KIF1B RAC3 TCP11 PDIA5 TUBB6 RAC1 KIAA1549 SEMA6B UBTD1 SPOCK1 VANGL1 YES1 ALDH7A1 PCDHGC3 SOX17 HOXA2 TRIM8 PCDHGA11 ASAP1 SULF2
FNBP1L MFAP3L ADAMTS7 EPB41L1 RPSAP52 NECTIN2 HERC2P7 CTD-2135J3.4 NFIC ZNF697 CARD10 NHSL3 LAMB1 TJP2 SNCA SPIRE1 WNK4 PPP1R13L EFEMP1 MFRP RP5-1187M17.10 SHISA4 FSCN1 MECOM MEX3D
